Arteriosclerosis
Homo sapiens, Harmonizome dataset CTD Gene-Disease Associations

An artery disease that is characterized by a thickening and hardening of arterial walls in the arteries. (Human Disease Ontology, DOID_2349)

Link: http://ctdbase.org/detail.go?type=disease&acc=MESH:D001161
Set type: disease
Association: gene-disease associations by manual literature curation
Measurement: association by literature curation

Genes (941):
KL, SERPINA1, GSTA4, NOS3, APOE, TNF, CCL2, VCAM1, SERPINE1, RELA, CASP3, MMP2, TGFB1, PTGS2, NFKB1, CYP3A4, VEGFA, NR1I2, BCL2, HSPA5, HIF1A, CYP1A1, IL6, APOA1, TIMP1,
NCF1, CDKN1B, TP53, HMOX1, ID2, SCARB1, CD44, CDKN1A, BAX, FOS, PCNA, JUN, IL10, CCND1, LDLR, RGS2, CREB1, SMAD3, CYP2E1, APOB, AKT1, CAT, IL1B, CEBPB, CASP9,
PIGA, NOS2, GSR, MAPK8, NFKBIA, TUBA4A, FASN, FOXO1, MAPK1, NR1H3, LGALS1, MYC, EGR1, GSTP1, FAS, SOD2, ABCB11, CEBPA, ICAM1, RXRA, TJP1, IGF1, RUNX1T1, CALR, AGT,
CRP, MMP9, CXCL1, LEP, TKT, CYBA, SPP1, ABCC3, DES, BIRC5, PECAM1, VIM, CLU, MAPK3, PLOD3, KLF5, IER3, TFRC, C1S, IRS1, KRT8, ACAA2, PLPP3, EZR, LDHB,
CYP1B1, STAR, CHPT1, PABPC1, COL1A1, CDK4, DCN, GSTA1, ATP5F1B, CCNE1, BTG2, HMGCS1, CDH13, SOD1, ACTB, LY6E, PLK2, C3, CCNA2, TPD52, PARP1, PES1, IER5, NR1I3, KLF4,
BECN1, HMGCR, HSP90AA1, CYP7A1, ALDH2, ATF3, MAGED1, EDN1, PITPNA, RDH10, IDI1, IFNG, NR4A1, CYP2C9, DDIT3, PPARA, CCL5, TPM1, CYP1A2, MR1, ICA1, PRTN3, CCL7, CAPZB, EGFR,
NQO1, PPARG, PDGFRB, CCN2, HSD11B1, LAMC2, CD36, MATN2, PON1, TIMP3, ANXA2, NFKBIZ, ATP5F1A, OSBPL1A, ACACA, CALCRL, AHR, SREBF1, SOX4, LITAF, ID1, BZW1, KRT23, TM4SF4, DGAT2,
MYL9, PPARGC1A, CCN1, ALDH1A1, KITLG, COX6A1, HHIP, MLXIPL, ARC, EMP1, COL3A1, BCL2L1, EDNRB, DUSP14, LPL, CDH1, ME1, CA2, BSCL2, CLIP1, POR, CXCL10, TYROBP, APP, ARHGEF7,
NUPR1, COL4A1, ART5, LRRFIP1, NFE2L1, FXYD5, VGF, CES1, F3, ENO1, CCND2, XBP1, RBP1, CLIC1, CAVIN3, NCF2, MARCKS, CX3CL1, UCHL1, IFI44, ETFA, CD4, ALDH3A1, CXCL9, ITGB3,
SPRR1A, IL2, PIM1, EPHX1, CD14, FCER1G, CDK2, VLDLR, IGF1R, TM4SF1, IL12B, MMP3, KLF9, CYP27A1, CTSD, HLA-A, NID1, GPC1, FOSL1, ENC1, IGFBP2, EMP3, PCDH7, NIBAN1, NTRK2,
HDAC1, EIF1AY, RAMP2, KPNB1, BDNF, PTPRD, CASP8, GFAP, MGP, F2, RAMP1, NCAPG2, GPX1, MSMO1, POMC, NAMPT, UBE2C, DHCR7, CSRP2, AK1, NSDHL, GGT1, IGFBP3, HSPE1, EEF2,
PDE4DIP, CXCL8, INSR, ABCA1, NOTCH4, CAPG, HNRNPM, MMP23B, CTNNB1, GCH1, CASP4, TAGLN, PRKCA, PDIA3, PROCR, TMEM97, GNB1, PRKAA2, MYH10, RANBP2, PSRC1, PEBP1, CETN3, SLC2A2, MKI67,
LPAR1, CIDEA, PTPRC, FMO5, CAMK2B, SMOX, PDGFA, SPARC, MPC2, TALDO1, POSTN, SURF1, SLC25A4, DUSP10, SLC6A8, GAPDH, IL18, LGALS3, PLAT, PAH, DCAF8, G6PD, BAD, HIPK2, NR3C1,
HSPA9, RUNX1, GJA1, MRPL49, RYBP, TLN1, ZIC1, PNPLA2, LTB, XDH, PSMB5, COL6A3, CENPE, S100A11, SOCS1, PKM, TMEM43, NDUFS2, PRKCB, ABAT, WAS, HRAS, CCNB1, ITGB1, DGAT1,
MAT1A, AGTR2, ADIPOR2, APAF1, MLPH, SNTG2, KCND3, PCSK2, PCOLCE2, ID3, ADRB1, KNG1, ACSL4, ACAT1, ADIPOQ, PDLIM4, PHLDB1, SLC1A5, NDRG2, SCD, FTH1, CYP4B1, GSTM1, ZEB1, ESR1,
COX7A2, TENM3, PDE1A, RPS16, SATB1, ABCG2, APOC3, RND3, PLA2G7, CYP2C8, CYP3A5, DDX41, GLS, DNMT1, SYNPO, ARHGAP22, PARVA, CCDC80, SPRED1, IGF2, HSPB1, TXNIP, KLF2, ABCB1, GCLC,
CCND3, GNMT, SFN, FBN1, USP9X, UQCRFS1, MAGED2, CD74, STAT3, GPX3, INSIG1, VWF, CST3, NEDD9, TIMM9, BRCA1, NHERF2, ENAH, TUBB4B, TUBA8, OPA1, RBM14, ACAD9, LTBP4, NFE2L2,
PYCARD, GPAM, PTGDS, IL1A, HSP90B1, EIF4EBP1, UGCG, CCL3, CYP2B6, SNCA, GAS2, COX8A, SGK1, CPNE8, CTBP2, RAI14, PRPS1, SELENOM, KLF13, PCK1, UCP1, CXCR4, GCLM, IFI6, RGS10,
ERBB2, IGFBP4, CYP2D6, TPM3, ALB, HGF, MYOF, GPNMB, MBNL1, SP1, PDLIM2, MPEG1, COX6C, FNDC3B, CLTC, MRPL55, UGT1A6, CAV1, PROX1, MBD1, RRBP1, HP, GJB1, NUSAP1, EEF1A1,
DDIT4, ACE, FABP4, P4HA2, ILF3, DHODH, DACT1, KRT15, TSPAN8, SMARCA2, NUDT7, NFYB, ECM1, PTGES, COL1A2, MYH7, CXCL12, ATP5F1E, FLNC, PELI1, GRINA, CGREF1, PNPLA3, CD48, MGLL,
CP, DOLPP1, SERPINB2, FGG, VAT1, CASP1, ADAM8, PPP1CA, ADCY7, EIF4B, EVI2A, DPYSL4, MRPS6, SPARCL1, CYP26A1, SLC22A5, ANXA3, ACLY, GHR, COTL1, GZMA, S100A6, GSDME, UNC5B, EIF3A,
COL8A1, FCGR2A, EHHADH, DICER1, VPS28, MRPL53, GSK3B, CKB, NET1, PPIB, RAB14, DSC2, COL6A2, CCR2, AKR7A3, ADORA2A, GSN, ORM1, APOA4, AKR1B10, ERCC1, CACNA2D1, CXCL2, RIPK1, PRKAR2B,
AQP7, KDR, SCARB2, CORO1A, HSPD1, ITPKB, IRGM, SIRPB1, MTOR, RGS1, ARHGDIB, IFITM3, PTGR1, CITED2, IFRD1, NRP1, STAT5B, HNMT, MYH9, IDE, SUCLG1, CCNL1, DAP, LMNA, FDPS,
SRC, EMC3, LMTK1, UBE2Q1, GSS, ITGAX, FSTL1, MDH2, NUDT18, RBPMS, LAMB1, SLAMF9, MAP3K6, ACADM, NCKAP1L, KCNJ8, NT5DC2, APLN, TAGLN2, CDKN1C, SHMT1, LXN, ASPA, MSN, GADD45A,
NGF, MBP, CYB5A, TSC22D1, SLC2A1, VKORC1, BDH1, ZBTB20, PHF20, FAH, SORL1, F2R, CA4, SEMA3F, H3C8, FKBPL, SKP1, TMPRSS6, AQP1, TK1, EIF4A1, BAMBI, IRF9, PDLIM7, TUBB2B,
SLC4A4, MX2, AS3MT, SLC25A25, TMSB4X, IVNS1ABP, RAB31, BMP4, EMC9, USP4, SUPT3H, AFMID, PTEN, NR1H4, FUS, DNAJB6, OLFML3, CALD1, DHFR, PTGIS, EGR2, PA2G4, MELK, CTSH, PPL,
PDK4, STAT1, GADD45G, MED27, ACTR1A, FXR2, IGFBP5, UBAC1, QTRT1, BRMS1, HAPLN2, DOK1, RASIP1, FUT7, CD59, IDH3A, USP2, CREBBP, RB1, SFRP1, IL13RA1, PSMC4, SLC16A6, ACSL5, RBBP4,
FASLG, TNS1, LAMP2, SELP, STUB1, RPS6, MUC13, CDK6, ISLR, MRPL24, CKAP2, UACA, FAT1, PRSS16, SLC16A3, SUSD2, CASP2, SMAD1, ITGB5, CEBPD, TCP1, HADHB, TNFRSF19, SFRP2, CD63,
IGF2R, ACTG2, CYCS, TGFBR2, CRABP2, SULF2, SMPD3, PAM, KRT5, MAL, SERPING1, SOX7, LIPH, NUCB2, TP53INP2, BNIP3, LDB2, TM9SF2, HLA-DMB, PKIG, ZC3H8, TERF2IP, MS4A6A, TNFSF11, RSAD2,
MTTP, UBE2T, CASP6, PRKCE, PENK, GEM, SERPINF1, ADD3, ACADL, E2F4, TUBB2A, MRM3, LRP11, MLF2, NDUFA9, MYOM1, BTK, NRAP, LIN7C, LTBP3, TNFRSF11B, PIGQ, GPSM1, DR1, VEZF1,
DENND2D, STK25, PGPEP1, PTPN18, HSD11B2, SCD5, NFIX, PAPSS2, PLK3, EPHX2, THBS1, MFGE8, SYNCRIP, AXL, KRT18, APEX1, HSPA1A, RAC1, GNB4, SHISA5, PKN2, FPGS, CYBB, SERPINB6, SOX6,
OTUB2, SPEG, SENP6, IL4I1, UNC45B, COL11A1, MGST2, ACTC1, HOMER1, IFNGR1, NR2F2, NCAM1, DUSP6, SLPI, CRAT, COL6A1, TLR2, TGM2, FABP1, CCNG1, CLCA2, REG3G, COMMD3, ABHD12, GUK1,
IGF2BP2, CD84, BICD2, BIRC2, RPL6, DVL2, SLC7A11, KEAP1, CUL4B, MED10, ZFP91, LRP1, MAP2K2, LIFR, PLOD2, RTN4, EIF5A, RNASE4, NAT8B, ACOT2, GH1, HPRT1, ACSL1, PF4, PHLDA3,
CRH, PFKP, ATF5, TUBB6, ACTA2, CYP17A1, UBD, PTS, SLC17A8, CYB5R3, GPD1, LYNX1, RHOBTB2, CCDC88A, MPHOSPH6, MS4A7, SLC66A2, DENND2B, CENPA, HEYL, TRAK1, CLEC4D, TCEA2, ATE1, AIG1,
TGIF2, SORBS3, NAPA, CCNB2, REL, ANXA1, IDH2, MPO, ECI1, FHL1, DECR1, LEF1, UGT1A9, ACOX1, OLR1, SPTBN2, NETO2, ALCAM, CIRBP, ITGAV, UBE2A, S100A14, RAB15, C3AR1, CDO1,
ADAMTS2, TRIM54, GNG12, ETS2, GALNT15, OAZ1, PMPCB, APPL2, ECHDC2, GDE1, RPL18, RNF6, RCBTB2, RASSF1, C1QB, AQP4, NPY, TGFB2, TM6SF1, OAS1, APCDD1, RORA, EFNA5, CKM, AKAP12,
SMARCD2, OSR2, AMHR2, DRD1, C1QTNF4, AKTIP, SNAP29, MTAP, MAMDC2, SH3BGRL3, MXRA8, MGST3, ACSL3, RPSA, LCAT, CHGB, GATA6, ALOX5AP, CSTB, LBP, RAD51AP1, PER1, SPTBN1, AKR1B1, QPRT,
SLN, TNK2, PGRMC2, SCAF11, AGPAT4, CTDSPL, BCO1, GOLM1, PPP1R15B, INPP5D, ISG15, AGER, RBP4, ITGA6, CRYAB, FN1
